Organism: Homo sapiens
Source: Enrichr library ARCHS4 IDG Coexp
Set type: genes whose expression correlates most with the named gene across public RNA-seq samples
Resource: http://amp.pharm.mssm.edu/archs4

Genes (299):
RNH1 ERF LENG8 IDUA PTBP1 GANAB RIC8A ZFTRAF1 PLEKHM2 ZNF598 EIF3G KLC2 SCAF1 PPP6R1 RAB1B FBRS WDR6 TWF2 GAA MAST2 SMARCD2 DGKZ WDR81 PLXNB2 MGAT4B
ZNF787 CDC37 EMD CLUH PACSIN3 CHERP CAPN1 ARHGDIA REXO1 GRK2 BAG6 FBXW5 RTEL1-TNFRSF6B MYBBP1A PNPLA6 SH2B1 MAP3K11 MAPKAPK2 PPP1R9B MFN2 ACO2 FAAP100 CSNK1G2 SDF4 NAGLU
SUPT5H SH3GLB2 RABL6 CIC MAN2C1 USP5 TBC1D9B GPS1 SZRD1 RBM42 INPPL1 CHTF8 RNPEPL1 CHMP4B ATXN7L3 TAF1C TYK2 DHX38 SNRNP70 RAD23A ZBTB7B MAFK SEPTIN9 MYO18A MXD4
PFKL MRPL12 ABHD17A TMUB1 REPIN1 EEF1D MOGS CAPN15 INF2 MICALL2 ESRRA ARL6IP4 MAP2K2 NPEPL1 DCAF15 WDTC1 POLG EHBP1L1 CORO1B GNB2 HGS DDX54 CIZ1 JOSD2 LZTS2
RAVER1 GTPBP6 PSMD3 SLC4A2 ANAPC2 SLC25A10 KLF16 EIF4H PIEZO1 TRMT2A UBALD1 RPUSD1 MED15 AKT1S1 NACC1 SH3BP5L FLOT1 ENGASE LRRC45 SYMPK THOP1 MAZ KIFC2 DMPK ENTPD6
SMG5 FZR1 ATP13A1 SBF1 ZNF316 CARM1 RALY YKT6 MACROD1 INO80E UBE2M SLC2A4RG AMDHD2 ZC3H7B STUB1 MBD3 NFE2L1 ZNF512B SLC39A7 GRINA MCRIP2 GYS1 DUS1L SCAP ANXA11
CPTP CTDNEP1 SREBF1 ISOC2 CDK16 CCAR2 TRAF7 SLC75A1 PITPNM1 ARF5 SCRIB PES1 RFNG BSG CAPNS1 HDAC10 VARS1 XAB2 RNF40 AP5Z1 PPP1R16A TPCN1 CLASRP CPSF1 TNK2
AKT1 ARAF RHOT2 RAB5C GAK TMEM94 MLLT6 POLRMT EML3 P4HB NELFB TSPAN17 FLII PPP6R2 FBRSL1 ADAM15 STRN4 CLPTM1 ZNF865 GIGYF1 NEURL4 TRMT61A UPF1 LRFN4 LRP10
PRKACA TP53I13 ZDHHC8 PCNX3 MIGA2 TMEM129 MAN1B1 ILRUN WASH2P PKN1 DNASE1L1 AP1B1 U2AF2 ACADVL NDOR1 SSH3 MAP7D1 KDM5C PCYT2 ACAP3 CFAP410 MAF1 CLTB DAPK3 KIF1C
ARFGAP1 RUSF1 STK25 NOP9 DNM2 EGLN2 SCYL1 USF2 DENND4B BOP1 PNPLA2 SENP3 MINK1 TRABD HSF1 SART1 VPS51 OGFR SLC38A10 PRRC2A LRRC14 PPP1R12C IRAK1 DVL1 DYNC2I2
IRF2BP1 CLCN7 STK11 SUN2 APH1A LMF2 SBNO2 TLE5 GLI4 RPS6KA4 TMEM250 KIAA2013 SYVN1 BTBD2 TELO2 CENPB PRKCSH SKIC2 CYC1 SEC61A1 EDC4 ZNF768 SPATA20 ULK1 MED16
KAT2A OPLAH OGDH FHIP2B ATXN2L SLC52A2 PRPF19 FHOD1 CTDSP1 USP19 TAOK2 NCLN NUCB1 TSC22D4 ZMIZ2 INTS1 ANKRD52 SF3A2 PTGES2 NDUFV1 SDHA PTPN23 DPP7 PTPA

Set: FASTK IDG kinase ARCHS4 coexpression
